# Elevated expression in Gastric progenitor cells (cell type)

Organism: Homo sapiens
Source: Human Protein Atlas

Genes (319):
- NR1I2: (cell type enhanced, 7.7 nCPM)
- ANXA13: (cell type enhanced, 53.8 nCPM)
- RAC1: (cell type enhanced, 1777.7 nCPM)
- PIWIL4: (cell type enhanced, 55.1 nCPM)
- HNF4A: (cell type enhanced, 182.0 nCPM)
- RPEL1: (cell type enhanced, 1.3 nCPM)
- CEP55 (centrosomal protein 55): (cell type enhanced, 34.6 nCPM)
- AURKB: (cell type enhanced, 28.2 nCPM)
- SF3B6: (cell type enhanced, 651.1 nCPM)
- SYT13: (cell type enhanced, 32.0 nCPM)
- MAD2L1 (mitotic arrest deficient 2 like 1): (cell type enhanced, 55.1 nCPM)
- SLC17A9: (cell type enhanced, 16.7 nCPM)
- LSM5: (cell type enhanced, 860.0 nCPM)
- POLR1G: (cell type enhanced, 62.8 nCPM)
- RBM8A: (cell type enhanced, 225.6 nCPM)
- SLC39A4: (cell type enhanced, 103.8 nCPM)
- MMP3: (cell type enhanced, 16.7 nCPM)
- GGCT: (cell type enhanced, 252.5 nCPM)
- CDH17: (cell type enhanced, 184.6 nCPM)
- ANXA10: (cell type enhanced, 297.3 nCPM)
- POLR2K: (cell type enhanced, 344.8 nCPM)
- TOR4A: (cell type enhanced, 25.6 nCPM)
- NIP7: (cell type enhanced, 71.8 nCPM)
- POMP: (cell type enhanced, 975.4 nCPM)
- ATP5MC1: (cell type enhanced, 699.8 nCPM)
- ATP5MF: (cell type enhanced, 1499.6 nCPM)
- NPM3: (cell type enhanced, 91.0 nCPM)
- METTL27: (cell type enhanced, 44.9 nCPM)
- ULBP3: (cell type enhanced, 5.1 nCPM)
- HOXC11: (cell type enhanced, 9.0 nCPM)
- PLEK2: (cell type enhanced, 67.9 nCPM)
- TOP2A (DNA topoisomerase II alpha): (cell type enhanced, 126.9 nCPM)
- UQCRH: (cell type enhanced, 1666.2 nCPM)
- GPX2: (cell type enhanced, 566.5 nCPM)
- PRDX3: (cell type enhanced, 352.5 nCPM)
- ZWINT (ZW10 interacting kinetochore protein): (cell type enhanced, 103.8 nCPM)
- SSR3: (cell type enhanced, 603.7 nCPM)
- HPDL: (cell type enhanced, 23.1 nCPM)
- TXN: (cell type enhanced, 5418.9 nCPM)
- TPX2: (cell type enhanced, 64.1 nCPM)
- MIB2: (cell type enhanced, 153.8 nCPM)
- NMUR2: (cell type enhanced, 10.3 nCPM)
- GCNT3: (cell type enhanced, 85.9 nCPM)
- FEZF1: (cell type enhanced, 35.9 nCPM)
- HJURP: (cell type enhanced, 20.5 nCPM)
- PTTG1 (PTTG1 regulator of sister chromatid separation, securin): (cell type enhanced, 307.6 nCPM)
- PCBD1: (cell type enhanced, 325.5 nCPM)
- CHCHD2: (cell type enhanced, 1941.7 nCPM)
- SPCS2: (cell type enhanced, 587.0 nCPM)
- CCL20: (cell type enhanced, 472.9 nCPM)
- TM4SF20: (group enriched, 271.7 nCPM)
- PCSK9: (cell type enhanced, 26.9 nCPM)
- TMEM126B: (cell type enhanced, 147.4 nCPM)
- IGF2BP3: (cell type enhanced, 125.6 nCPM)
- RPS12: (cell type enhanced, 19991.6 nCPM)
- IQGAP3: (cell type enhanced, 39.7 nCPM)
- PTGES2: (cell type enhanced, 142.3 nCPM)
- LGALS2: (cell type enhanced, 398.6 nCPM)
- CDC20: (cell type enhanced, 56.4 nCPM)
- SAPCD2: (cell type enhanced, 20.5 nCPM)
- IL17C: (cell type enhanced, 3.8 nCPM)
- CEACAM6: (cell type enhanced, 302.5 nCPM)
- C9orf152: (cell type enhanced, 65.4 nCPM)
- NPC1L1: (cell type enhanced, 14.1 nCPM)
- KIF20A: (cell type enhanced, 16.7 nCPM)
- CARD18: (cell type enhanced, 107.7 nCPM)
- JPT1: (cell type enhanced, 975.4 nCPM)
- NPSR1 (neuropeptide S receptor 1): (cell type enhanced, 16.7 nCPM)
- POP7: (cell type enhanced, 180.7 nCPM)
- SEC61G: (cell type enhanced, 1930.2 nCPM)
- OCIAD2: (cell type enhanced, 483.2 nCPM)
- PRSS16: (cell type enhanced, 33.3 nCPM)
- PPP1R14D: (cell type enhanced, 39.7 nCPM)
- KRTCAP3: (cell type enhanced, 235.8 nCPM)
- ERFL: (cell type enhanced, 2.6 nCPM)
- TRIM15: (cell type enhanced, 1.3 nCPM)
- H3C6: (cell type enhanced, 14.1 nCPM)
- TROAP: (cell type enhanced, 75.6 nCPM)
- CXCL3: (cell type enhanced, 351.2 nCPM)
- WRAP53: (cell type enhanced, 26.9 nCPM)
- ETV3L: (cell type enhanced, 1.3 nCPM)
- SOX9: (cell type enhanced, 205.1 nCPM)
- ENC1: (cell type enhanced, 106.4 nCPM)
- ARID3C: (cell type enhanced, 1.3 nCPM)
- HOXA13 (homeobox A13): (cell type enhanced, 21.8 nCPM)
- CCK: (cell type enhanced, 32.0 nCPM)
- SNRPE: (cell type enhanced, 660.1 nCPM)
- RPS10: (cell type enhanced, 3355.4 nCPM)
- ATE1: (cell type enhanced, 725.4 nCPM)
- TMEM97: (cell type enhanced, 153.8 nCPM)
- UBE2C: (cell type enhanced, 528.0 nCPM)
- XKR7: (cell type enhanced, 7.7 nCPM)
- NIT2: (cell type enhanced, 147.4 nCPM)
- MRPL52: (cell type enhanced, 588.3 nCPM)
- UBE2T: (cell type enhanced, 210.2 nCPM)
- RPL32: (cell type enhanced, 10898.1 nCPM)
- CCL26: (cell type enhanced, 15.4 nCPM)
- LIPT1: (cell type enhanced, 1.3 nCPM)
- NR5A2 (nuclear receptor subfamily 5 group A member 2): (cell type enhanced, 147.4 nCPM)
- CENPW: (cell type enhanced, 276.8 nCPM)
- VPS29 (VPS29 retromer complex component): (cell type enhanced, 610.1 nCPM)
- PRXL2B (peroxiredoxin like 2B): (cell type enhanced, 12.8 nCPM)
- MRPL55: (cell type enhanced, 274.3 nCPM)
- AGR2: (cell type enhanced, 5670.1 nCPM)
- MICOS10: (cell type enhanced, 593.4 nCPM)
- RNASEH2A: (cell type enhanced, 7.7 nCPM)
- CDCA7: (cell type enhanced, 103.8 nCPM)
- MDK: (cell type enhanced, 423.0 nCPM)
- POFUT1: (cell type enhanced, 65.4 nCPM)
- SPINK14: (cell type enhanced, 1.3 nCPM)
- SFT2D1: (cell type enhanced, 465.2 nCPM)
- PSMA7: (cell type enhanced, 1353.4 nCPM)
- IGLV5-45: (cell type enhanced, 1.3 nCPM)
- SGO1: (cell type enhanced, 29.5 nCPM)
- GPHB5: (cell type enhanced, 1.3 nCPM)
- NENF: (cell type enhanced, 433.2 nCPM)
- MIEN1: (cell type enhanced, 464.0 nCPM)
- TK1 (thymidine kinase 1): (cell type enhanced, 101.3 nCPM)
- LRRC3: (cell type enhanced, 6.4 nCPM)
- SOD1: (cell type enhanced, 1937.9 nCPM)
- PLA2G10 (phospholipase A2 group X): (cell type enhanced, 61.5 nCPM)
- RPP40: (cell type enhanced, 33.3 nCPM)
- MAGOHB: (cell type enhanced, 116.6 nCPM)
- HIGD1A: (cell type enhanced, 9.0 nCPM)
- H2BC10: (cell type enhanced, 5.1 nCPM)
- CTSE: (cell type enhanced, 252.5 nCPM)
- FUOM: (cell type enhanced, 129.4 nCPM)
- ARL14: (cell type enhanced, 55.1 nCPM)
- C12orf75: (cell type enhanced, 557.5 nCPM)
- PPIA: (cell type enhanced, 3095.2 nCPM)
- EEF1D: (cell type enhanced, 2150.6 nCPM)
- EIF4EBP1: (cell type enhanced, 269.2 nCPM)
- CXCL5: (cell type enhanced, 57.7 nCPM)
- DNAJC15: (cell type enhanced, 437.1 nCPM)
- ENSG00000288695: (cell type enhanced, 1.3 nCPM)
- HMGB2: (cell type enhanced, 638.3 nCPM)
- PCDHB12: (cell type enhanced, 5.1 nCPM)
- SOX14: (cell type enhanced, 2.6 nCPM)
- POP4 (POP4 ribonuclease P/MRP subunit): (cell type enhanced, 147.4 nCPM)
- NOTCH2NLR (notch 2 N-terminal like R): (cell type enhanced, 2.6 nCPM)
- TIMELESS: (cell type enhanced, 29.5 nCPM)
- RPL22L1 (ribosomal protein L22 like 1): (cell type enhanced, 542.1 nCPM)
- PYCR1: (cell type enhanced, 52.5 nCPM)
- SALL4: (cell type enhanced, 10.3 nCPM)
- UCN2: (cell type enhanced, 1.3 nCPM)
- MEX3A: (cell type enhanced, 11.5 nCPM)
- PSMG3: (cell type enhanced, 116.6 nCPM)
- CDCA3: (cell type enhanced, 28.2 nCPM)
- SAP30: (cell type enhanced, 94.8 nCPM)
- SNRPD1: (cell type enhanced, 528.0 nCPM)
- ENSG00000250644: (cell type enhanced, 1.3 nCPM)
- NQO1: (cell type enhanced, 880.5 nCPM)
- SCTR (secretin receptor): (cell type enhanced, 60.2 nCPM)
- COA6: (cell type enhanced, 173.0 nCPM)
- UQCC3: (cell type enhanced, 220.4 nCPM)
- HDGF: (cell type enhanced, 302.5 nCPM)
- NKX6-3: (cell type enhanced, 5.1 nCPM)
- POLR2H: (cell type enhanced, 228.1 nCPM)
- PSME2: (cell type enhanced, 569.1 nCPM)
- ECT2 (epithelial cell transforming 2): (cell type enhanced, 100.0 nCPM)
- PPA1: (cell type enhanced, 930.5 nCPM)
- ETV4: (cell type enhanced, 26.9 nCPM)
- S100P: (cell type enhanced, 1568.8 nCPM)
- MRPS16: (cell type enhanced, 261.5 nCPM)
- PPP1R1B: (cell type enhanced, 226.9 nCPM)
- SMIM31: (cell type enhanced, 107.7 nCPM)
- RAB6D: (cell type enhanced, 1.3 nCPM)
- GTSE1: (cell type enhanced, 35.9 nCPM)
- MRPL47: (cell type enhanced, 288.4 nCPM)
- UBD: (cell type enhanced, 1.3 nCPM)
- S100A6: (cell type enhanced, 11251.8 nCPM)
- CDKN2A: (cell type enhanced, 511.4 nCPM)
- OR6C2: (cell type enhanced, 1.3 nCPM)
- KIF14: (cell type enhanced, 30.8 nCPM)
- SLC27A4: (cell type enhanced, 232.0 nCPM)
- ZNF593: (cell type enhanced, 251.2 nCPM)
- C1QBP: (cell type enhanced, 552.4 nCPM)
- GPR160: (cell type enhanced, 230.7 nCPM)
- TM4SF5: (cell type enhanced, 203.8 nCPM)
- NDUFB9: (cell type enhanced, 1027.9 nCPM)
- MTCH2: (cell type enhanced, 293.5 nCPM)
- PDCD2L: (cell type enhanced, 46.1 nCPM)
- EFNA2: (cell type enhanced, 19.2 nCPM)
- ALPG: (cell type enhanced, 2.6 nCPM)
- RPA3: (cell type enhanced, 580.6 nCPM)
- GATA4: (cell type enhanced, 15.4 nCPM)
- COA4: (cell type enhanced, 261.5 nCPM)
- LBX2: (cell type enhanced, 7.7 nCPM)
- GPR35: (cell type enhanced, 26.9 nCPM)
- UNC5CL: (cell type enhanced, 26.9 nCPM)
- CENPN: (cell type enhanced, 91.0 nCPM)
- TIMM10B: (cell type enhanced, 2.6 nCPM)
- RAN: (cell type enhanced, 906.1 nCPM)
- DMBT1: (cell type enhanced, 717.7 nCPM)
- PRELID3B: (cell type enhanced, 176.9 nCPM)
- CYP1A1: (cell type enhanced, 6.4 nCPM)
- VIL1: (cell type enhanced, 105.1 nCPM)
- TSPAN8: (cell type enhanced, 1532.9 nCPM)
- CKS2: (cell type enhanced, 480.6 nCPM)
- PIMREG: (cell type enhanced, 15.4 nCPM)
- TCEA3: (cell type enhanced, 179.4 nCPM)
- FOXQ1 (forkhead box Q1): (cell type enhanced, 133.3 nCPM)
- NME1 (NME/NM23 nucleoside diphosphate kinase 1): (cell type enhanced, 98.7 nCPM)
- S100A13: (cell type enhanced, 565.2 nCPM)
- ONECUT2: (cell type enhanced, 162.8 nCPM)
- BCL2L15: (cell type enhanced, 123.0 nCPM)
- F12: (cell type enhanced, 48.7 nCPM)
- TMEM14A: (cell type enhanced, 171.7 nCPM)
- CISD1: (cell type enhanced, 346.1 nCPM)
- LEPROTL1: (cell type enhanced, 296.1 nCPM)
- CCNB1: (cell type enhanced, 108.9 nCPM)
- H4C8: (cell type enhanced, 62.8 nCPM)
- RPS26: (cell type enhanced, 3108.1 nCPM)
- ANLN: (cell type enhanced, 74.3 nCPM)
- TMEM229A: (cell type enhanced, 6.4 nCPM)
- IFI27: (cell type enhanced, 1611.1 nCPM)
- CENPA: (cell type enhanced, 67.9 nCPM)
- HCRT: (cell type enhanced, 3.8 nCPM)
- CYBA: (cell type enhanced, 1281.7 nCPM)
- MXRA5 (matrix remodeling associated 5): (cell type enhanced, 25.6 nCPM)
- LAPTM4B: (cell type enhanced, 335.8 nCPM)
- HTR1B (5-hydroxytryptamine receptor 1B): (cell type enhanced, 2.6 nCPM)
- MAGEA4: (cell type enhanced, 16.7 nCPM)
- MELK: (cell type enhanced, 39.7 nCPM)
- NPW: (cell type enhanced, 66.6 nCPM)
- OLFM4: (cell type enhanced, 1996.8 nCPM)
- OR2Z1: (cell type enriched, 1.3 nCPM)
- PRC1 (protein regulator of cytokinesis 1): (cell type enhanced, 32.0 nCPM)
- POLR3K (RNA polymerase III subunit K): (cell type enhanced, 88.4 nCPM)
- RANBP1: (cell type enhanced, 505.0 nCPM)
- CDCA8: (cell type enhanced, 39.7 nCPM)
- CDK1: (cell type enhanced, 144.8 nCPM)
- TOMM20: (cell type enhanced, 1085.6 nCPM)
- TIMM8A: (cell type enhanced, 55.1 nCPM)
- ENSG00000269590: (cell type enhanced, 3.8 nCPM)
- TMEM106C: (cell type enhanced, 166.6 nCPM)
- PSME1: (cell type enhanced, 421.7 nCPM)
- MRPL22: (cell type enhanced, 202.5 nCPM)
- CSNK2B: (cell type enhanced, 289.7 nCPM)
- ISG15: (cell type enhanced, 374.2 nCPM)
- TSPAN13: (cell type enhanced, 381.9 nCPM)
- UQCRFS1 (ubiquinol-cytochrome c reductase, Rieske iron-sulfur polypeptide 1): (cell type enhanced, 1098.4 nCPM)
- DMBX1: (cell type enhanced, 2.6 nCPM)
- MRPS14: (cell type enhanced, 199.9 nCPM)
- CKS1B: (cell type enhanced, 434.5 nCPM)
- RACGAP1: (cell type enhanced, 51.3 nCPM)
- ADM2: (cell type enhanced, 7.7 nCPM)
- PDZK1IP1: (cell type enhanced, 293.5 nCPM)
- WDR11: (cell type enhanced, 488.3 nCPM)
- PSMB3: (cell type enhanced, 778.0 nCPM)
- UHRF1: (cell type enhanced, 28.2 nCPM)
- TMSB15B: (cell type enhanced, 3.8 nCPM)
- AGR3: (cell type enhanced, 398.6 nCPM)
- MMP1: (cell type enhanced, 130.7 nCPM)
- CNIH4: (cell type enhanced, 448.6 nCPM)
- NUSAP1: (cell type enhanced, 7.7 nCPM)
- RPS27L: (cell type enhanced, 938.2 nCPM)
- SLIRP: (cell type enhanced, 698.5 nCPM)
- SP9: (cell type enhanced, 1.3 nCPM)
- COXFA4: (cell type enhanced, 2344.2 nCPM)
- NDUFC2: (cell type enhanced, 539.6 nCPM)
- MRPL21: (cell type enhanced, 237.1 nCPM)
- FOXA3: (cell type enhanced, 37.2 nCPM)
- FERMT1: (cell type enhanced, 110.2 nCPM)
- PFDN4: (cell type enhanced, 355.0 nCPM)
- RRM2: (cell type enhanced, 139.7 nCPM)
- RPS15A: (cell type enhanced, 8414.2 nCPM)
- AGMAT: (cell type enhanced, 57.7 nCPM)
- EIF6: (cell type enhanced, 191.0 nCPM)
- NUTF2: (cell type enhanced, 211.5 nCPM)
- IGF2BP1: (cell type enhanced, 25.6 nCPM)
- MZT1: (cell type enhanced, 102.5 nCPM)
- DSG2: (cell type enhanced, 241.0 nCPM)
- MRPL50 (mitochondrial ribosomal protein L50): (cell type enhanced, 182.0 nCPM)
- ERAS: (cell type enhanced, 1.3 nCPM)
- ABRACL (ABRA C-terminal like): (cell type enhanced, 292.2 nCPM)
- BIK: (cell type enhanced, 96.1 nCPM)
- MRPS21: (cell type enhanced, 581.9 nCPM)
- CDC6: (cell type enhanced, 25.6 nCPM)
- CIST1: (cell type enhanced, 123.0 nCPM)
- KDELR3 (KDEL endoplasmic reticulum protein retention receptor 3): (cell type enhanced, 80.7 nCPM)
- NMB (neuromedin B): (cell type enhanced, 73.1 nCPM)
- KCNE3: (cell type enhanced, 87.2 nCPM)
- CLRN3: (cell type enhanced, 38.5 nCPM)
- CENPV: (cell type enhanced, 133.3 nCPM)
- MUC13: (cell type enhanced, 198.7 nCPM)
- RPS21: (cell type enhanced, 5380.5 nCPM)
- LSM6: (cell type enhanced, 216.6 nCPM)
- STEAP1: (cell type enhanced, 98.7 nCPM)
- DSCC1 (DNA replication and sister chromatid cohesion 1): (cell type enhanced, 23.1 nCPM)
- TLX1: (cell type enhanced, 1.3 nCPM)
- BIRC5: (cell type enhanced, 115.4 nCPM)
- STOML2: (cell type enhanced, 297.3 nCPM)
- MGST2: (cell type enhanced, 775.4 nCPM)
- SNRPF: (cell type enhanced, 610.1 nCPM)
- CKLF: (cell type enhanced, 439.6 nCPM)
- ANKRD40CL: (cell type enhanced, 26.9 nCPM)
- EPPK1: (cell type enhanced, 70.5 nCPM)
- SNRPD3: (cell type enhanced, 83.3 nCPM)
- CLDN18: (cell type enhanced, 380.7 nCPM)
- HMGA1: (cell type enhanced, 480.6 nCPM)
- WDR24: (cell type enhanced, 37.2 nCPM)
- MTMR11: (cell type enhanced, 50.0 nCPM)
- RPL19: (cell type enhanced, 14562.4 nCPM)
- IYD: (cell type enhanced, 24.4 nCPM)
- SSBP1: (cell type enhanced, 492.2 nCPM)
- CYP2W1: (cell type enhanced, 51.3 nCPM)
- SKA3: (cell type enhanced, 20.5 nCPM)
- ADGRG7: (cell type enhanced, 24.4 nCPM)
- LRRC31: (cell type enhanced, 25.6 nCPM)
- TMEM126A: (cell type enhanced, 211.5 nCPM)
- LGALS4: (cell type enhanced, 693.4 nCPM)
- FGFR2: (cell type enhanced, 856.2 nCPM)
- PSMB9: (cell type enhanced, 215.3 nCPM)
- MED18: (cell type enhanced, 2.6 nCPM)
- PDX1: (cell type enhanced, 10.3 nCPM)
- MAL2: (cell type enhanced, 570.3 nCPM)
- PCDHB2: (cell type enhanced, 7.7 nCPM)
- CSAG1 (chondrosarcoma associated gene 1): (cell type enhanced, 6.4 nCPM)
